positive regulation of microtubule polymerization
Bos taurus, Gene Ontology annotations

Any process that activates or increases the frequency, rate or extent of microtubule polymerization.

Identifier: GO:0031116
Synonyms: up regulation of microtubule polymerization; up-regulation of microtubule polymerization; upregulation of microtubule polymerization
Parent terms: is a positive regulation of microtubule polymerization or depolymerization; is a regulation of microtubule polymerization; is a positive regulation of protein polymerization; is a positive regulation of supramolecular fiber organization
Regulates: positively regulates microtubule polymerization
Child terms with annotated genes: positive regulation of microtubule nucleation (4)
Aspect: biological process
Evidence codes: IBA biological aspect of ancestor; IDA direct assay; IEA electronic annotation; ISS sequence or structural similarity

Genes annotated directly (8):
- ARL2 (ADP ribosylation factor like GTPase 2): involved in, IDA PMID:17704193; IEA
- TOGARAM1 (TOG array regulator of axonemal microtubules 1): involved in, IEA
- CDK5R1 (cyclin dependent kinase 5 regulatory subunit 1): involved in, IDA PMID:17491008
- SLAIN2 (SLAIN motif family member 2): involved in, ISS; IBA
- ANKRD53 (ankyrin repeat domain 53): involved in, IBA; IEA
- NAV3 (neuron navigator 3): involved in, IEA
- AKAP9 (A-kinase anchoring protein 9): involved in, IEA
- DRG1 (developmentally regulated GTP binding protein 1): involved in, IEA; ISS

Further genes annotated to more specific terms (4):
CKAP5 GIT1 HSPA1A PAK1
